Organism: Homo sapiens
Source: Enrichr library Rare Diseases AutoRIF Gene Lists
Set type: genes associated with a disease
Resource: https://amp.pharm.mssm.edu/geneshot/

Genes (202):
ABCC6, ABO, ACE, ACE2, ACP5, ACR, ACTA2, ADA, ADAR, ADM, ADO, AGA, AGTR2, AIDA, AKT1, ANTXR1, APC, APCS, APOB, APOE, APP, ARC, ARSA, ASL, ATM,
AVP, BAD, BAX, BCR, BDNF, BOLL, C2, C5, C6, CA2, CAD, CAPS, CAST, CCS, CD34, CD68, CDA, CEBPA, CFD, CFI, CHIA, CHUK, CITED2, COIL, COL3A1,
CRP, DAP, DPT, DSE, ECD, EDA, EGF, EMB, EPHB4, ERBB2, FAS, FAU, FBLN5, FBN1, FGF10, FGF2, FGF3, FGF8, FGF9, FLG, FRY, GATA4, GCA, GDA, GIPC1,
GLA, GLS, GPC3, HAND1, HAND2, HEXIM1, HEY2, HIF1A, HP, HPD, ICAM1, IDE, IL17C, INHA, INO80, JAG1, KARS1, KIN, KIT, KY, LAT, LDLR, LPA, LSR, LUM,
MAK, MAL, MALL, MARCO, MCC, MIP, MKI67, MMD, MOG, MOK, MPG, MPI, MRAS, MSC, MSN, MVD, MVP, MX1, NF1, NMS, NODAL, NOS3, NOTCH1, NOTCH2, NR2F2,
NRP1, NUCLEOLIN, OSCAR, OSM, PAH, PALM, PARVA, PCNA, PCSK9, PDF, PDPN, PITX2, PKD1, PKD2, PKHD1, POLE, POLI, POPDC1, POR, PTPN11, PTS, RAN, REN, RHD, RHO,
RHOA, RIOX2, RNF213, RPE, SARAF, SCD, SELL, SEMA3D, SHBG, SHF, SHH, SLK, SMAD3, SMARCA2, SMARCA4, SMN1, SMO, SNAI1, SOX11, SOX4, SRF, SRI, SSB, STAT3, STS,
TANK, TBX1, TBX18, TBX2, TBX3, TBX5, TEC, TF, TFAP2A, TFAP2C, TG, TGFB1, TGFB2, TGFBR1, TGFBR2, TGFBR3, TPM3, TRIO, TTPA, UBC, VANGL2, VEGFA, VEGFB, VIP, WNT1,
WT1, ZFPM2

Gene list: Coronary arteries congenital malformation
